Gene list: PMC4521181-oncsis201520x8.pdf-207-CEBPA CEBPA
Species: Homo sapiens
Database: Enrichr library Rummagene transcription factors
Study: PMC4521181
Set type: gene sets mined from supplementary tables of open-access papers
Resource: https://rummagene.com/

Genes (71):
- ACADL (acyl-CoA dehydrogenase long chain)
- ANKRD7 (ankyrin repeat domain 7)
- ARSK (arylsulfatase family member K)
- ATP5MC1 (ATP synthase membrane subunit c locus 1)
- BSDC1 (BSD domain containing 1)
- CABLES2 (Cdk5 and Abl enzyme substrate 2)
- CCBE1 (collagen and calcium binding EGF domains 1)
- CCDC69 (coiled-coil domain containing 69)
- CHRNA6 (cholinergic receptor nicotinic alpha 6 subunit)
- CIAO2B (cytosolic iron-sulfur assembly component 2B)
- CLDN12 (claudin 12)
- COQ9 (coenzyme Q9)
- COX7A2L (cytochrome c oxidase subunit 7A2 like)
- COX7C (cytochrome c oxidase subunit 7C)
- DUS4L (dihydrouridine synthase 4 like)
- DUSP10 (dual specificity phosphatase 10)
- ELOB (elongin B)
- ENPP4 (ectonucleotide pyrophosphatase/phosphodiesterase 4)
- F8 (coagulation factor VIII)
- FAM53C (family with sequence similarity 53 member C)
- FANK1 (fibronectin type III and ankyrin repeat domains 1)
- FBXO15 (F-box protein 15)
- FCER1A (Fc epsilon receptor Ia)
- FGD4 (FYVE, RhoGEF and PH domain containing 4)
- FUCA1 (alpha-L-fucosidase 1)
- GADD45G (growth arrest and DNA damage inducible gamma)
- GPD1 (glycerol-3-phosphate dehydrogenase 1)
- HEBP1 (heme binding protein 1)
- IDH3A (isocitrate dehydrogenase (NAD(+)) 3 catalytic subunit alpha)
- IRF5 (interferon regulatory factor 5)
- LACTB (lactamase beta)
- LEPROTL1 (leptin receptor overlapping transcript like 1)
- MAP3K15 (mitogen-activated protein kinase kinase kinase 15)
- MLIP (muscular LMNA interacting protein)
- MMAB (metabolism of cobalamin associated B)
- MRPL13 (mitochondrial ribosomal protein L13)
- MRPS17 (mitochondrial ribosomal protein S17)
- MYO7A (myosin VIIA)
- NDUFA5 (NADH:ubiquinone oxidoreductase subunit A5)
- NLRC5 (NLR family CARD domain containing 5)
- PARD6B (par-6 family cell polarity regulator beta)
- PMPCB (peptidase, mitochondrial processing subunit beta)
- POP7 (POP7 ribonuclease P/MRP subunit)
- PPIF (peptidylprolyl isomerase F)
- PPP1R3B (protein phosphatase 1 regulatory subunit 3B)
- PRKAA2 (protein kinase AMP-activated catalytic subunit alpha 2)
- PTRH1 (peptidyl-tRNA hydrolase 1 homolog)
- PXN (paxillin)
- RABGGTA (Rab geranylgeranyltransferase subunit alpha)
- RALGDS (ral guanine nucleotide dissociation stimulator)
- RNASE2 (ribonuclease A family member 2)
- RNASE3 (ribonuclease A family member 3)
- RNF14 (ring finger protein 14)
- RNF44 (ring finger protein 44)
- RTN4 (reticulon 4)
- RWDD1 (RWD domain containing 1)
- SERPINI1 (serpin family I member 1)
- SLC14A2 (solute carrier family 14 member 2)
- SLC25A5 (solute carrier family 25 member 5)
- SLC41A2 (solute carrier family 41 member 2)
- SPATA33 (spermatogenesis associated 33)
- SSBP1 (single stranded DNA binding protein 1)
- THUMPD1 (THUMP domain 1 NAT10 acetyltransferase adaptor)
- TMED4 (transmembrane p24 trafficking protein 4)
- TMEM120A (transmembrane protein 120A)
- TMEM205 (transmembrane protein 205)
- TMEM209 (transmembrane protein 209)
- TSPAN17 (tetraspanin 17)
- UQCRB (ubiquinol-cytochrome c reductase binding protein)
- USP2 (ubiquitin specific peptidase 2)
- VEPH1 (ventricular zone expressed PH domain containing 1)
